Starch and Sucrose Metabolism
Homo sapiens, SMPDB, Enrichment Map gene sets

Identifier: SMP0063673

Genes (4):
- GPI (glucose-6-phosphate isomerase)
- GUSB (glucuronidase beta)
- HK1 (hexokinase 1)
- UGT8 (UDP glycosyltransferase 8)
